microRNA set: photoreceptor inner segment
Species: Mus musculus
Database: miEAA, miRPathDB GO Cellular component mature

microRNAs (9):
- mmu-miR-1191b-3p
- mmu-miR-1224-5p
- mmu-miR-130a-3p
- mmu-miR-130b-3p
- mmu-miR-301a-3p
- mmu-miR-3079-5p
- mmu-miR-34b-3p
- mmu-miR-466f-5p
- mmu-miR-7650-3p
